Cell type: TNNI2+ skeletal muscle cell, prostate female
Species: Homo sapiens
Database: Human Reference Atlas ASCT+B tables
Located in: female external urethral sphincter
Organ: prostate female
References: DOI: 10.1002/path.5751

Gene markers (3):
- TNNI2 (troponin I2, fast skeletal type)
- ACTA2 (actin alpha 2, smooth muscle)
- MYH2 (myosin heavy chain 2)
